spinal muscular atrophy with progressive myoclonic epilepsy
Xenopus tropicalis, Alliance of Genome Resources disease annotations

A motor neuron disease characterized by severe and progressive myoclonic epilepsy and lower-motor-neuron disease that has material basis in homozygous or compound heterozygous mutation in the ASAH1 gene on chromosome 8p22.

Identifier: DOID:0111527
Synonyms: hereditary myoclonus and progressive distal muscular atrophy; hereditary myoclonus-progressive distal muscular atrophy syndrome; hereditary myoclonus with progressive distal muscular atrophy; Jankovic Rivera syndrome; SMA-PME; SMAPME
Parent terms: is a autosomal recessive disease; is a childhood spinal muscular atrophy; is a distal myopathy; is a progressive myoclonus epilepsy
Evidence codes: IEA electronic annotation

Associated genes (1):
- asah1 (N-acylsphingosine amidohydrolase (acid ceramidase) 1): implicated via orthology, IEA based on ASAH1 (Hsa), Asah1 (Mmu)
